GO term: Fc-gamma receptor I complex binding
Species: Mus musculus
Database: Gene Ontology annotations
Description: Binding to one or more specific sites on the Fc-gamma receptor I complex. The complex functions primarily as an activating receptor for IgG.
Identifier: GO:0034988
Parent terms: is a immunoglobulin receptor binding; is a protein-containing complex binding
Aspect: molecular function
Evidence codes: IEA electronic annotation; ISO sequence orthology; ISS sequence or structural similarity

Genes annotated directly (2):
- Fgr (FGR proto-oncogene, Src family tyrosine kinase): enables, IEA; ISO
- Flna (filamin, alpha): enables, ISS; ISO

Genes annotated directly: enables, ISO (7):
- Ighg (Immunoglobulin heavy chain (gamma polypeptide))
- Ighg1 (immunoglobulin heavy constant gamma 1 (G1m marker))
- Ighg2a (immunoglobulin heavy constant gamma 2A)
- Ighg2b (immunoglobulin heavy constant gamma 2B)
- Ighg2c (immunoglobulin heavy constant gamma 2C)
- Ighg3 (Immunoglobulin heavy constant gamma 3)
- Lgals3 (lectin, galactose binding, soluble 3)
